Organism: Homo sapiens
Source: miEAA, miRPathDB GO Biological process mature

microRNAs (5):
hsa-miR-126-3p hsa-miR-152-3p hsa-miR-155-3p hsa-miR-218-5p hsa-miR-92a-3p

microRNA set: positive regulation of chromatin silencing
